# neurodevelopmental disorder with dysmorphic facies and behavioral abnormalities

Organism: Drosophila melanogaster
Source: Alliance of Genome Resources disease annotations
Evidence codes: IEA electronic annotation

An autosomal dominant intellectual developmental disorder that has material basis in heterozygous mutation in the SRSF1 gene on chromosome 17q22.

Associated genes (1):
- SF2 (Splicing factor 2): implicated via orthology, IEA based on SRSF1 (Hsa)

Identifier: DOID:0070513
Synonyms: NEDFBA
Parent terms: is a autosomal dominant intellectual developmental disorder
